Plasma cell, Eye
Homo sapiens, CellMarker 2.0

Cell Ontology: CL:0000786
Papers: Intraocular dendritic cells characterize HLA-B27-associated acute anterior uveitis. eLife 2021 (PMID 34783307)
Tissue: Eye
Condition: normal

Marker genes (1):
- IGHG1 (immunoglobulin heavy constant gamma 1 (G1m marker)): experiment (PMID 34783307)
